microRNA set: SPAST
Species: Homo sapiens
Database: miEAA, NPInter mature

microRNAs (37):
hsa-miR-300, hsa-miR-590-3p, hsa-miR-544a, hsa-miR-323a-3p, hsa-miR-2117, hsa-miR-33a-3p, hsa-miR-1205, hsa-miR-136-3p, hsa-miR-4282, hsa-miR-452-3p, hsa-miR-769-3p, hsa-miR-578, hsa-miR-524-3p, hsa-miR-1251-5p, hsa-miR-338-3p, hsa-miR-640, hsa-miR-520d-3p, hsa-miR-570-3p, hsa-miR-26b-3p, hsa-miR-215-5p, hsa-miR-383-5p, hsa-miR-126-3p, hsa-miR-657, hsa-miR-3143, hsa-miR-575,
hsa-miR-381-3p, hsa-miR-153-3p, hsa-miR-944, hsa-miR-192-3p, hsa-miR-1208, hsa-miR-581, hsa-miR-891b, hsa-miR-299-3p, hsa-miR-345-5p, hsa-miR-1284, hsa-miR-2116-3p, hsa-miR-548m
